# severe neurodegenerative syndrome with lipodystrophy

Organism: Homo sapiens
Source: GenCC gene-disease validity submissions

Genes (1):
- BSCL2 (BSCL2 lipid droplet biogenesis associated, seipin): limited (autosomal dominant, Ambry Genetics); strong (autosomal recessive, Labcorp Genetics (formerly Invitae)) PMID:23564749; supportive (autosomal recessive, Orphanet) PMID:23564749

Identifier: MONDO:0014402
